retinitis pigmentosa 96
Homo sapiens, Alliance of Genome Resources disease annotations

A retinitis pigmentosa characterized by difficulty with night vision and progressive visual field constriction beginning as early as the third decade of life, but most patients retain good visual acuity into the seventh decade that has material basis in heterozygous mutation in the SAG gene on chromosome 2q37.

Identifier: DOID:0061104
Synonyms: autosomal dominant retinitis pigmentosa 96; RP96
Parent terms: is a autosomal dominant disease; is a retinitis pigmentosa
Evidence codes: IAGP association of genotype and phenotype

Associated genes (1):
- SAG (S-antigen visual arrestin): implicated, IAGP
